Gene set: Camptocormia
Species: Homo sapiens
Database: Harmonizome dataset DisGeNET Gene-Disease Associations
Link: https://www.disgenet.org/browser/0/1/0/C0264162
Set type: disease
Association: gene-disease associations curated from genetic association studies
Measurement: genetic association by data aggregation from genome-wide association and other genetic association studies

Genes (8):
- SLC6A3 (solute carrier family 6 member 3)
- COQ2 (coenzyme Q2, polyprenyltransferase)
- POLG (DNA polymerase gamma, catalytic subunit)
- LRP2 (LDL receptor related protein 2)
- GCH1 (GTP cyclohydrolase 1)
- RRM2B (ribonucleotide reductase regulatory TP53 inducible subunit M2B)
- RYR1 (ryanodine receptor 1)
- MCF2L (MCF.2 cell line derived transforming sequence like)
